Organism: Homo sapiens
Source: Enrichr library Rare Diseases AutoRIF Gene Lists
Set type: genes associated with a disease
Resource: https://amp.pharm.mssm.edu/geneshot/

Genes (27):
AHSG, ALX1, ALX3, ALX4, CHRM3, COASY, DCAF17, DCX, DSC1, DSC3, DSG1, DSG3, DSG4, EFNB1, FMN2, IDS, MSC, MX1, NF1, OCRL, PAFAH1B1, PLA2G6, PRKN, TGIF1, ZNF24,
ZNF396, ZNF397

Gene list: Alopecia mental retardation syndrome 2
